Disease: frontonasal dysplasia 2
Species: Danio rerio
Database: Alliance of Genome Resources disease annotations
Description: A frontonasal dysplasia that has material basis in homozygous mutation in the ALX4 gene on chromosome 11p11.
Identifier: DOID:0081046
Synonyms: FND2; FRONTONASAL DYSPLASIA WITH ALOPECIA AND GENITAL ANOMALY
Parent terms: is a autosomal recessive disease; is a frontonasal dysplasia; is a cryptorchidism; is a craniosynostosis; is a Hypertelorism; is a alopecia
Evidence codes: IEA electronic annotation

Associated genes (2):
- alx4a (ALX homeobox 4a): implicated via orthology, IEA based on ALX4 (Hsa)
- alx4b (ALX homeobox 4b): implicated via orthology, IEA based on ALX4 (Hsa)
